testicular leukemia
Homo sapiens, Harmonizome dataset DISEASES Text-mining Gene-Disease Association Evidence Scores

Set type: disease
Association: gene-disease associations from automated text-mining of biomedical literature
Measurement: association by text-mining

Genes (7):
- PREB (prolactin regulatory element binding)
- JPT1 (Jupiter microtubule associated homolog 1)
- CD9 (CD9 molecule)
- CCR3 (C-C motif chemokine receptor 3)
- STAT1 (signal transducer and activator of transcription 1)
- WT1 (WT1 transcription factor)
- FOS (Fos proto-oncogene, AP-1 transcription factor subunit)
